GO Biological Process Annotations 2025
Organism: Homo sapiens
Source: Harmonizome
curated annotations of genes with biological processes

AQP4, DNAAF11, NHERF1 (cerebrospinal fluid circulation)
FICD, SELENOO (protein nucleotidylation; The addition of a nucleotide to a protein amino acid. (Gene Ontology, GO_0018175))
FGA (regulation of blood coagulation, common pathway)
LHX1 (oviduct development; The reproductive developmental process whose specific outcome is the progression of an oviduct over time, from its formation to the mature structure. An oviduct is a tube through which an ova passes from the ovary to the uterus, or from the ovary to the outside of the organism. (Gene Ontology, GO_0060066))
EGR2 (rhombomere 3 morphogenesis; The process in which the anatomical structure of rhombomere 3 is generated and organized. Rhombomeres are transverse segments of the developing rhombencephalon. Rhombomeres are lineage restricted, express different genes from one another, and adopt different developmental fates. Rhombomeres are numbered in an anterior to posterior order. (Gene Ontology, GO_0021658))
FTSJ1, WDR6 (wobble position ribose methylation)
ADPRHL1, MESP1, NOTCH1, S1PR1 (growth involved in heart morphogenesis; Developmental growth that contributes to the shaping of the heart. (Gene Ontology, GO_0003241))
CAV1, CAV2, CAV3, EMP2, FLOT1, PACSIN2 (plasma membrane raft assembly; The aggregation, arrangement and bonding together of a set of components to form a plasma membrane raft. (Gene Ontology, GO_0044854))
AIFM2, ENPP3, KARS1 (basophil activation; The change in morphology and behavior of a basophil resulting from exposure to a cytokine, chemokine, soluble factor, or to (at least in mammals) an antigen which the basophil has specifically bound via IgE bound to Fc-epsilonRI receptors. (Gene Ontology, GO_0045575))
ACTA2, CD34 (glomerular mesangial cell differentiation; The process in which relatively unspecialized cells acquire specialized structural and/or functional features that characterize the glomerular mesangial cells of the kidney as it progresses from its formation to the mature state. (Gene Ontology, GO_0072008))
EGR2 (rhombomere 5 morphogenesis)
GLYCTK (fructose catabolic process; The chemical reactions and pathways resulting in the breakdown of fructose, the ketohexose arabino-2-hexulose. (Gene Ontology, GO_0006001))
HAND1, MEF2C, MESP1, TBX5 (cardiac ventricle formation; The developmental process pertaining to the initial formation of a cardiac ventricle from unspecified parts. A cardiac ventricle receives blood from a cardiac atrium and pumps it out of the heart. (Gene Ontology, GO_0003211))
BCL11A, DCC, FGF13, PTPRS, ULK1, ULK2 (negative regulation of collateral sprouting; Any process that stops, prevents, or reduces the frequency, rate or extent of collateral sprouting. (Gene Ontology, GO_0048671))
CR1, IL1B, PHB1, TREM2 (positive regulation of complement activation; Any process that activates or increases the frequency, rate or extent of complement activation. (Gene Ontology, GO_0045917))
SLC8A2 (regulation of action potential firing pattern)
AASDHPPT, ALDH1L1, ALDH1L2 (10-formyltetrahydrofolate catabolic process; The chemical reactions and pathways resulting in the breakdown of 10-formyltetrahydrofolate, the formylated derivative of tetrahydrofolate. (Gene Ontology, GO_0009258))
IMPDH1, IMPDH2 (GTP biosynthetic process; The chemical reactions and pathways resulting in the formation of GTP, guanosine triphosphate. (Gene Ontology, GO_0006183))
CCR7, LILRB2, LILRB4 (regulation of T cell costimulation; Any process that modulates the frequency, rate or extent of T cell costimulation. (Gene Ontology, GO_2000523))
MLYCD, NUDT19, NUDT7, NUDT8 (malonyl-CoA metabolic process; The chemical reactions and pathways involving malonyl-CoA, the S-malonyl derivative of coenzyme A. (Gene Ontology, GO_2001293))
MYMK (positive regulation of skeletal muscle hypertrophy)
POU3F3 (metanephric DCT cell differentiation; The process in which relatively unspecialized cells acquire specialized structural and/or functional features that characterize the distal convoluted tubule cells of the metanephros as it progresses from its formation to the mature state. (Gene Ontology, GO_0072240))
STC1 (regulation of renal phosphate excretion; Any process that modulates the frequency, rate or extent of renal phosphate excretion. (Gene Ontology, GO_1903402))
NUDT3 (diadenosine polyphosphate metabolic process; The chemical reactions and pathways involving diadenosine polyphosphate, a derivative of the nucleoside adenosine with phosphate groups attached. (Gene Ontology, GO_0015959))
BAG3, HDAC6, PRKN, TRIM37, UBD (aggresome assembly; The aggregation, arrangement and bonding together of a set of components to form an aggresome; requires the microtubule cytoskeleton and dynein. (Gene Ontology, GO_0070842))
QKI, TENT2 (negative regulation of miRNA catabolic process)
TGFBR2 (superior endocardial cushion morphogenesis)
UPP2 (pyrimidine deoxyribonucleoside monophosphate catabolic process; The chemical reactions and pathways resulting in the breakdown of pyrimidine deoxynucleoside monophosphate, a compound consisting of a pyrimidine base linked to a deoxyribose sugar esterified with phosphate on the sugar. (Gene Ontology, GO_0009178))
GCGR, KHK, RUBCNL (regulation of polysaccharide metabolic process; Any process that modulates the frequency, rate or extent of the chemical reactions and pathways involving polysaccharides. (Gene Ontology, GO_0032881))
DAXX, HSF1 (cellular response to diamide)
